Organism: Homo sapiens
Source: miEAA, miRWalk GO mature

microRNAs (11):
- hsa-miR-155-5p
- hsa-miR-15a-5p
- hsa-miR-15b-5p
- hsa-miR-16-5p
- hsa-miR-203a-3p
- hsa-miR-26b-5p
- hsa-miR-29b-3p
- hsa-miR-335-5p
- hsa-miR-375-3p
- hsa-miR-409-3p
- hsa-miR-92a-3p

microRNA set: GO0032747 positive regulation of interleukin 23 production
